Organism: Drosophila melanogaster
Source: Gene Ontology annotations
Aspect: molecular function
Evidence codes: IBA biological aspect of ancestor; IDA direct assay

Genes annotated directly (4):
- Mad1 (Mitotic arrest-deficient 1): enables, IBA
- Mis12 (Mis12): enables, IDA (has input Cenp-C; has input Kmn1) PMID:26911623
- Nnf1a (Nnf1a): enables, IDA (has input Mis12; has input Cenp-C) PMID:26911623
- Zw10 (Zeste-white 10): enables, IBA

GO term: kinetochore adaptor activity
The binding activity of a protein that brings the kinetochore and another molecule into contact, permitting those molecules to function in a coordinated way.
Identifier: GO:0140483
Parent terms: is a protein-macromolecule adaptor activity
